# BIOCARTA_GATA3_PATHWAY

Organism: Rattus norvegicus
Source: MSigDB C2, Enrichment Map gene sets
Note: members projected from human orthologs

Genes (11):
Prkacb, Prkar1b, Map2k3, Il13, Mapk14, Prkar2a, Nfatc2, Il5, Il4, Gata3, Prkar2b
